# isolated cryptophthalmia

Organism: Rattus norvegicus
Source: Rat Genome Database disease ontology annotations
Evidence codes: ISO sequence orthology; ISS sequence or structural similarity

A cryptophthalmia characterized by absence of the eyelids with skin covering the eye and often an underlying malformed eye.

Genes annotated directly (2):
- Frem1 (Fras1 related extracellular matrix 1): ISO PMID:23221805; ISO PMID:23536828
- Frem2 (FRAS1 related extracellular matrix 2): ISO from OMIM; ISO from ClinVar PMID:18203166; ISS from MouseDO

Identifier: DOID:0111717
Synonyms: CRYPTOP; Cryptophthalmos with Microphthalmia and Peters Anomaly; isolated unilateral or bilateral cryptophthalmos; simple ankyloblepharon
Parent terms: is a cryptophthalmia
